GO term: RISC complex assembly
Species: Xenopus laevis
Database: Gene Ontology annotations
Description: The process in which a single-stranded small RNA is incorporated within the RNA-initiated silencing complex (RISC). The assembly includes the maturation of the small RNA, the stabilization of the complex by accessory proteins of the RISC complex, duplex separation and the release of the second strand, forming a base-pairing complement complex that mediates gene silencing by small RNA.
Identifier: GO:0070922
Parent terms: is a protein-RNA complex assembly; part of regulatory ncRNA-mediated gene silencing
Aspect: biological process
Evidence codes: IEA electronic annotation; ISS sequence or structural similarity

Genes annotated directly (4):
- dhx9.L (DEAH-box helicase 9 L homeolog): acts upstream of or within, ISS
- tarbp2.S (TARBP2 subunit of RISC loading complex S homeolog): acts upstream of or within, IEA
- tarbp2.L (TARBP2 subunit of RISC loading complex L homeolog): acts upstream of or within, IEA
- clp1.L (cleavage factor polyribonucleotide kinase subunit 1 L homeolog): acts upstream of or within, ISS; IEA
